Disease: familial hemophagocytic lymphohistiocytosis 4
Species: Rattus norvegicus
Database: Rat Genome Database disease ontology annotations
Description: A hemophagocytic lymphohistiocytosis that has material basis in an autosomal recessive mutation of the STX11 gene on chromosome 6q24.2.
Identifier: DOID:0110924
Synonyms: FHL4; HLH4; HPLH4; STX11-RELATED CONDITION
Parent terms: is a autosomal recessive disease; is a Familial Hemophagocytic Lymphohistiocytoses
Evidence codes: ISO sequence orthology; ISS sequence or structural similarity

Genes annotated directly (1):
- Stx11 (syntaxin 11): ISO from CTD; ISO from OMIM; ISO from ClinVar PMID:15703195; 1 more
